Disease: Parkinson's disease
Species: Danio rerio
Database: Alliance of Genome Resources disease annotations
Description: A synucleinopathy that has material basis in degeneration of the central nervous system that often impairs motor skills, speech, and other functions.
Identifier: DOID:14330
Synonyms: idiopathic Parkinson's disease; idiopathic Parkinson disease; Lewy Body Parkinson's Disease; Lewy Body Parkinson Disease; Paralysis Agitans; Parkinson disease
Parent terms: is a synucleinopathy; is a Parkinsonism
Child terms with annotated genes: late onset Parkinson's disease (30); early-onset Parkinson's disease (27); dopamine transporter deficiency syndrome (3); mitochondrial Parkinson's disease (4); amyotrophic lateral sclerosis-parkinsonism/dementia complex 1 (1)
Evidence codes: IEA electronic annotation; TAS traceable author statement

Associated genes (367):
- vps11: implicated via orthology, IEA based on PEP5 (Sce)
- ptprnb: implicated via orthology, IEA based on ida-1 (Cel)
- htra2-10: implicated via orthology, IEA based on HTRA2 (Hsa), HtrA2 (Dme)
- epoa: implicated via orthology, IEA based on EPO (Hsa)
- atg7: implicated via orthology, IEA based on Atg7 (Mmu)
- penkb: marker via orthology, IEA based on Penk (Rno)
- atp13a3: implicated via orthology, IEA based on catp-6 (Cel)
- mul3: implicated via orthology, IEA based on Mul1 (Dme)
- si:dkey-93h22.8: implicated via orthology, IEA based on srl (Dme)
- adh8a: implicated via orthology, IEA based on Adh7 (Mmu)
- drd2a: marker via orthology, IEA based on Drd2 (Rno) | implicated via orthology, IEA based on Drd2 (Mmu), dop-2 (Cel)
- gipc3: implicated via orthology, IEA based on gipc-1 (Cel)
- sod1: implicated via orthology, IEA based on SOD1 (Hsa)
- mhc2dga: implicated via orthology, IEA based on HLA-DRA (Hsa)
- hipk3a: implicated via orthology, IEA based on hpk-1 (Cel)
- atp6v0a2b: implicated via orthology, IEA based on Vha100-1 (Dme)
- uchl3: implicated via orthology, IEA based on Uch (Dme), ubh-1 (Cel)
- yif1a: implicated via orthology, IEA based on yif-1 (Cel)
- vps35: implicated via orthology, IEA based on VPS35 (Hsa)
- prlh2r: implicated via orthology, IEA based on npr-4 (Cel)
- mapk12a: implicated via orthology, IEA based on pmk-1 (Cel)
- hspa9: marker via orthology, IEA based on HSPA9 (Hsa) | implicated via orthology, IEA based on HSPA9 (Hsa); IEA based on HSPA9 (Hsa), Hsc70-5 (Dme), SSC1 (Sce)
- slc17a7a: implicated via orthology, IEA based on VGlut1 (Dme)
- ephx2 (epoxide hydrolase 2, cytoplasmic): implicated via orthology, IEA based on EPHX2 (Hsa)
- mxd3: implicated via orthology, IEA based on mdl-1 (Cel)
- epob: implicated via orthology, IEA based on EPO (Hsa)
- glrx (glutaredoxin (thioltransferase)): implicated via orthology, IEA based on glrx-10 (Cel)
- mul2: implicated via orthology, IEA based on Mul1 (Dme)
- htra3b: implicated via orthology, IEA based on HtrA2 (Dme)
- ntsr1: marker via orthology, IEA based on NTSR1 (Hsa)
- en1b: implicated via orthology, IEA based on EN1 (Hsa), En1 (Mmu)
- htra2-7: implicated via orthology, IEA based on HTRA2 (Hsa), HtrA2 (Dme)
- boka: implicated via orthology, IEA based on Buffy (Dme)
- grna: marker via orthology, IEA based on GRN (Hsa)
- hmgcrb: implicated via orthology, IEA based on HMGCR (Hsa)
- crhb: marker via orthology, IEA based on CRH (Hsa)
- bdnf: marker via orthology, IEA based on BDNF (Hsa)
- ptgis: implicated via orthology, IEA based on PTGIS (Hsa)
- igf2a: marker via orthology, IEA based on IGF2 (Hsa)
- pla2g6: implicated via orthology, IEA based on PLA2G6 (Hsa)
- eif4g3b: implicated via orthology, IEA based on TIF4631 (Sce)
- slc40a1: implicated via orthology, IEA based on fpn-1.1 (Cel)
- zgc:103601: implicated via orthology, IEA based on NAT2 (Hsa)
- hmgcra: implicated via orthology, IEA based on HMGCR (Hsa)
- esr2b (estrogen receptor 2b): implicated via orthology, IEA based on ESR2 (Hsa)
- crp5: marker via orthology, IEA based on CRP (Hsa)
- mapk10: implicated via orthology, IEA based on bsk (Dme)
- vipb: marker via orthology, IEA based on VIP (Hsa)
- tardbpb: implicated via orthology, IEA based on TARDBP (Hsa)
- rhot1b: implicated via orthology, IEA based on GEM1 (Sce), Miro (Dme)
- hspa8: marker via orthology, IEA based on HSPA8 (Hsa), Hspa8 (Rno) | implicated via orthology, IEA based on HSPA8 (Hsa)
- gpr37a: implicated via orthology, IEA based on GPR37 (Hsa)
- zgc:171775: implicated via orthology, IEA based on pmk-1 (Cel)
- septin4b: marker via orthology, IEA based on SEPTIN4 (Hsa)
- gstm.1: implicated via orthology, IEA based on GSTM1 (Hsa)
- nr4a1: implicated via orthology, IEA based on Nr4a1 (Rno)
- rab38c: implicated via orthology, IEA based on Rab32 (Dme)
- gba1: implicated via orthology, IEA based on GBA1 (Hsa)
- vdac1: marker via orthology, IEA based on VDAC1 (Hsa)
- ppp2cab: marker via orthology, IEA based on PPP2CA (Hsa)
- htt: implicated via orthology, IEA based on HTT (Hsa)
- mxi1: implicated via orthology, IEA based on mdl-1 (Cel)
- chchd10: implicated via orthology, IEA based on Chchd2 (Dme)
- agtr1b: marker via orthology, IEA based on AGTR1 (Hsa)
- dbn1: marker via orthology, IEA based on Dbn1 (Rno)
- creb1a (cAMP responsive element binding protein 1a): implicated via orthology, IEA based on CREB1 (Hsa)
- synj1: implicated via orthology, IEA based on SYNJ1 (Hsa), Synj (Dme)
- bokb: implicated via orthology, IEA based on Buffy (Dme)
- slc17a7b: implicated via orthology, IEA based on VGlut1 (Dme)
- map2k6: implicated via orthology, IEA based on sek-1 (Cel)
- vps13a (vacuolar protein sorting 13 homolog A): implicated via orthology, IEA based on VPS13 (Sce)
- ache: marker via orthology, IEA based on ACHE (Hsa)
- septin10: implicated via orthology, IEA based on SEPTIN14 (Hsa)
- ephx1: implicated via orthology, IEA based on EPHX1 (Hsa)
- tor1l3 (torsin family 1 like 3): implicated via orthology, IEA based on tor-2 (Cel)
- hspd1: marker via orthology, IEA based on Hspd1 (Rno)
- chrnb3a: implicated via orthology, IEA based on CHRNB3 (Hsa)
- si:dkey-202l22.3: implicated via orthology, IEA based on npr-4 (Cel)
- nox1 (NADPH oxidase 1): implicated via orthology, IEA based on Nox1 (Rno)
- psmc1a: implicated via orthology, IEA based on Rpt2 (Dme)
- cdnf: implicated via orthology, IEA based on manf-1 (Cel)
- zgc:77938: implicated via orthology, IEA based on Adh7 (Mmu)
- gigyf2: implicated via orthology, IEA based on GIGYF2 (Hsa)
- insra: implicated via orthology, IEA based on daf-2 (Cel)
- mapk11: implicated via orthology, IEA based on pmk-1 (Cel)
- sec22bb: implicated via orthology, IEA based on sec-22 (Cel)
- nefla: marker via orthology, IEA based on NEFL (Hsa)
- dlg4b: marker via orthology, IEA based on Dlg4 (Rno)
- mhc2dgb: implicated via orthology, IEA based on HLA-DRB1 (Hsa)
- si:dkey-78a14.4: implicated via orthology, IEA based on NAT2 (Hsa)
- tspan6: implicated via orthology, IEA based on tsp-17 (Cel)
- mapta: implicated via orthology, IEA based on MAPT (Hsa)
- hbba2: marker via orthology, IEA based on HBB (Hsa)
- akt3a: implicated via orthology, IEA based on Akt (Dme)
- pitx3: implicated via orthology, IEA based on Pitx3 (Mmu)
- polg: implicated via orthology, IEA based on POLG (Hsa)
- eif4g2a: implicated via orthology, IEA based on TIF4631 (Sce)
- sh3gl2a: implicated via orthology, IEA based on SH3GL2 (Hsa)
- eif4g2b: implicated via orthology, IEA based on TIF4631 (Sce)
- grnb: marker via orthology, IEA based on GRN (Hsa)
- gstp1.1: implicated via orthology, IEA based on GSTP1 (Hsa)
- il1b: implicated via orthology, IEA based on IL1B (Hsa), Il1b (Rno)
- ngfrb: marker via orthology, IEA based on NGFR (Hsa)
- nus1: implicated via orthology, IEA based on Tango14 (Dme)
- gpr37b: implicated via orthology, IEA based on GPR37 (Hsa)
- nr4a2b: implicated via orthology, IEA based on NR4A2 (Hsa), Nr4a2 (Mmu)
- atp6v0a1a: implicated via orthology, IEA based on Vha100-1 (Dme)
- drd2b: marker via orthology, IEA based on Drd2 (Rno) | implicated via orthology, IEA based on Drd2 (Mmu), dop-2 (Cel)
- zmp:0000001138: marker via orthology, IEA based on B2M (Hsa)
- apcs: marker via orthology, IEA based on CRP (Hsa)
- sncga: marker via orthology, IEA based on SNCG (Hsa)
- fez1: marker via orthology, IEA based on Fez1 (Rno)
- anxa5b: marker via orthology, IEA based on ANXA5 (Hsa)
- sncgb: marker via orthology, IEA based on SNCG (Hsa)
- gsto1: implicated via orthology, IEA based on GSTO1 (Hsa)
- oprd1b: implicated via orthology, IEA based on npr-24 (Cel)
- htra2-4 (HtrA serine peptidase 2-4): implicated via orthology, IEA based on HTRA2 (Hsa), HtrA2 (Dme)
- mapk8b (mitogen-activated protein kinase 8b): implicated via orthology, IEA based on bsk (Dme)
- si:ch211-254p10.2: implicated via orthology, IEA based on fpn-1.1 (Cel)
- calr3a: implicated via orthology, IEA based on crt-1 (Cel)
- tmem230b: implicated via orthology, IEA based on TMEM230 (Hsa)
- optn: marker via orthology, IEA based on Optn (Rno)
- phactr2: implicated via orthology, IEA based on PHACTR2 (Hsa)
- casp3a: implicated via orthology, IEA based on CASP3 (Hsa)
- twnk: implicated via orthology, IEA based on Twnk (Mmu)
- mapk14b: implicated via orthology, IEA based on pmk-1 (Cel)
- creb1b: implicated via orthology, IEA based on CREB1 (Hsa)
- drd5a: marker via orthology, IEA based on DRD5 (Hsa)
- zgc:101040: implicated via orthology, IEA based on NAT2 (Hsa)
- dbh (dopamine beta-hydroxylase (dopamine beta-monooxygenase)): marker via orthology, IEA based on DBH (Hsa) | implicated via orthology, IEA based on DBH (Hsa)
- insrb: implicated via orthology, IEA based on daf-2 (Cel)
- mapk12b: implicated via orthology, IEA based on pmk-1 (Cel)
- sncb: marker via orthology, IEA based on SNCB (Hsa) | implicated via orthology, IEA based on SNCB (Hsa)
- atm: implicated via orthology, IEA based on ATM (Hsa)
- sod2: implicated via orthology, IEA based on SOD2 (Sce)
- mapk8a: implicated via orthology, IEA based on bsk (Dme)
- drd1b (dopamine receptor D1b): implicated via orthology, IEA based on Drd1 (Rno)
- s100b: implicated via orthology, IEA based on S100B (Hsa)
- apoa1a: marker via orthology, IEA based on APOA1 (Hsa)
- mt-nd4: implicated via orthology, IEA based on MT-ND4 (Hsa)
- hmox1a: implicated via orthology, IEA based on HMOX1 (Hsa)
- cel.2: implicated via orthology, IEA based on glit-1 (Cel)
- htra2-14: implicated via orthology, IEA based on HTRA2 (Hsa), HtrA2 (Dme)
- htra1a: implicated via orthology, IEA based on HtrA2 (Dme)
- crp3: marker via orthology, IEA based on CRP (Hsa)
- ppp1r9ba: marker via orthology, IEA based on Ppp1r9b (Rno)
- oprk1: implicated via orthology, IEA based on npr-24 (Cel)
- ctsbb: implicated via orthology, IEA based on CtsB (Dme)
- vps41: implicated via orthology, IEA based on vps-41 (Cel)
- ppargc1a: implicated via orthology, IEA based on Ppargc1a (Mmu), srl (Dme); IEA based on PPARGC1A (Hsa) | marker via orthology, IEA based on PPARGC1A (Hsa)
- slc18a2: implicated via orthology, IEA based on Slc18a2 (Rno); IEA based on SLC18A2 (Hsa) | marker via orthology, IEA based on SLC18A2 (Hsa), Slc18a2 (Rno)
- vdrb: implicated via orthology, IEA based on VDR (Hsa)
- maoa: implicated via orthology, IEA based on MAOB (Hsa) | marker via orthology, IEA based on Maob (Rno)
- th: marker via orthology, IEA based on TH (Hsa), Th (Rno) | implicated via orthology, IEA based on TH (Hsa), Th (Rno), cat-2 (Cel), ple (Dme)
- faslg: marker via orthology, IEA based on FASLG (Hsa), Faslg (Rno)
- fdxr (ferredoxin reductase): implicated via orthology, IEA based on ARH1 (Sce)
- mapk14a: implicated via orthology, IEA based on pmk-1 (Cel)
- mul1: implicated via orthology, IEA based on Mul1 (Dme)
- rab32b: implicated via orthology, IEA based on RAB32 (Hsa)
- npbwr2b: implicated via orthology, IEA based on npr-24 (Cel)
- igf2b: marker via orthology, IEA based on IGF2 (Hsa)
- dre-mir-132-1: marker via orthology, IEA based on MIR132 (Hsa)
- tcn2: implicated via orthology, IEA based on TCN2 (Hsa)
- nr4a2a: implicated via orthology, IEA based on NR4A2 (Hsa), Nr4a2 (Mmu)
- htra2-6: implicated via orthology, IEA based on HTRA2 (Hsa), HtrA2 (Dme)
- vdra: implicated via orthology, IEA based on VDR (Hsa)
- fbxo7: implicated via orthology, IEA based on FBXO7 (Hsa)
- pak5: implicated via orthology, IEA based on mbt (Dme)
- mapk1: implicated via orthology, IEA based on MAPK1 (Hsa)
- ddc: implicated via orthology, IEA based on DDC (Hsa), Ddc (Rno) | marker via orthology, IEA based on Ddc (Rno)
- egf: marker via orthology, IEA based on EGF (Hsa)
- ptch2: implicated via orthology, IEA based on ptc-1 (Cel)
- gsto2: implicated via orthology, IEA based on GSTO1 (Hsa), GSTO2 (Hsa)
- akt1: marker via orthology, IEA based on AKT1 (Hsa) | implicated via orthology, IEA based on AKT1 (Hsa), Akt (Dme)
- chrnb3b: implicated via orthology, IEA based on CHRNB3 (Hsa)
- srrm2: marker via orthology, IEA based on SRRM2 (Hsa)
- rtcb: implicated via orthology, IEA based on rtcb-1 (Cel)
- tardbpa (TAR DNA binding protein a): implicated via orthology, IEA based on TARDBP (Hsa)
- mhc2dcb: implicated via orthology, IEA based on HLA-DRB1 (Hsa)
- hgs: implicated via orthology, IEA based on VPS27 (Sce)
- igf1rb: marker via orthology, IEA based on IGF1R (Hsa) | implicated via orthology, IEA based on Igf1r (Rno), daf-2 (Cel)
- rnasel2 (ribonuclease like 2): implicated via orthology, IEA based on ANG (Hsa)
- atp13a2: implicated, TAS PMID:23123961; TAS (nii1) PMID:32529115 | implicated via orthology, IEA based on ATP13A2 (Hsa)
- zgc:123107: implicated via orthology, IEA based on HLA-DRA (Hsa)
- mt-atp6: implicated via orthology, IEA based on MT-ATP6 (Hsa)
- rnasel3: implicated via orthology, IEA based on ANG (Hsa)
- zgc:162171: implicated via orthology, IEA based on Rab32 (Dme)
- maptb: implicated via orthology, IEA based on MAPT (Hsa)
- lrrk1: implicated via orthology, IEA based on Lrrk (Dme), lrk-1 (Cel)
- grm5b: marker via orthology, IEA based on Grm5 (Rno)
- sncaip: implicated via orthology, IEA based on SNCAIP (Hsa)
- ndufa13: marker via orthology, IEA based on NDUFA13 (Hsa)
- cast: marker via orthology, IEA based on CAST (Hsa)
- gstt1b (glutathione S-transferase theta 1b): implicated via orthology, IEA based on GSTT1 (Hsa)
- neflb: marker via orthology, IEA based on NEFL (Hsa)
- slc17a6b (solute carrier family 17 member 6b): implicated via orthology, IEA based on VGlut1 (Dme)
- mtrr: implicated via orthology, IEA based on MTRR (Hsa)
- spra: implicated via orthology, IEA based on Spr (Mmu)
- ap1g2: implicated via orthology, IEA based on APL4 (Sce)
- gstm.2: implicated via orthology, IEA based on GSTM1 (Hsa)
- ephx5: implicated via orthology, IEA based on EPHX1 (Hsa)
- adcy5: implicated via orthology, IEA based on Adcy5 (Mmu)
- pgk1: implicated via orthology, IEA based on Pgk (Dme)
- htra2-3: implicated via orthology, IEA based on HTRA2 (Hsa), HtrA2 (Dme)
- fbxo9: implicated via orthology, IEA based on CG5961 (Dme)
- slc41a2b: implicated via orthology, IEA based on CG33181 (Dme)
- anxa5a: marker via orthology, IEA based on ANXA5 (Hsa)
- pdxka: implicated via orthology, IEA based on Pdxk (Dme)
- hipk3b (homeodomain interacting protein kinase 3b): implicated via orthology, IEA based on hpk-1 (Cel)
- serpinf1 (serpin peptidase inhibitor, clade F (alpha-2 antiplasmin, pigment epithelium derived factor), member 1): marker via orthology, IEA based on SERPINF1 (Hsa)
- scamp5a (secretory carrier membrane protein 5a): implicated, TAS (hzu302) PMID:41186735
- zgc:162239: marker via orthology, IEA based on SEPTIN4 (Hsa)
- dnajc6: implicated via orthology, IEA based on DNAJC6 (Hsa), aux (Dme)
- nsfa (N-ethylmaleimide-sensitive factor a): implicated via orthology, IEA based on comt (Dme)
- rhot2: implicated via orthology, IEA based on GEM1 (Sce), Miro (Dme)
- sprb: implicated via orthology, IEA based on Spr (Mmu)
- pisd: implicated via orthology, IEA based on PSD1 (Sce)
- tcirg1b: implicated via orthology, IEA based on Vha100-1 (Dme)
- hnmt (histamine N-methyltransferase): implicated via orthology, IEA based on HNMT (Hsa)
- mt-nd1: marker via orthology, IEA based on MT-ND1 (Hsa)
- fas: marker via orthology, IEA based on FAS (Hsa)
- adh8b: implicated via orthology, IEA based on Adh7 (Mmu)
- aak1a: implicated via orthology, IEA based on sel-5 (Cel)
- mapk3: implicated via orthology, IEA based on MAPK3 (Hsa)
- foxo6a: implicated via orthology, IEA based on daf-16 (Cel), foxo (Dme)
- slc17a6a: implicated via orthology, IEA based on VGlut1 (Dme)
- th2: implicated via orthology, IEA based on cat-2 (Cel), ple (Dme)
- mchr1a: implicated via orthology, IEA based on npr-24 (Cel)
- egfrb (epidermal growth factor receptor b (erythroblastic leukemia viral (v-erb-b) oncogene homolog, avian)): marker via orthology, IEA based on EGFR (Hsa)
- apoa1b: marker via orthology, IEA based on APOA1 (Hsa)
- gpia: implicated via orthology, IEA based on gpi-1 (Cel)
- si:dkey-32e23.4: implicated via orthology, IEA based on drp-1 (Cel)
- egfra: marker via orthology, IEA based on EGFR (Hsa)
- adh5l: implicated via orthology, IEA based on Adh7 (Mmu)
- lepa: implicated via orthology, IEA based on Lep (Rno)
- kcnn2 (potassium calcium-activated channel subfamily N member 2): implicated via orthology, IEA based on Kcnn2 (Mmu)
- psmc1b: implicated via orthology, IEA based on Rpt2 (Dme)
- cyp1a: implicated via orthology, IEA based on CYP1A1 (Hsa)
- tppp3: implicated via orthology, IEA based on ringer (Dme)
- akt2: implicated via orthology, IEA based on Akt (Dme)
- dlg1b: marker via orthology, IEA based on Dlg1 (Rno)
- erbb2: marker via orthology, IEA based on ERBB2 (Hsa)
- gstt1a: implicated via orthology, IEA based on GSTT1 (Hsa)
- rrn3: implicated via orthology, IEA based on Rrn3 (Mmu)
- hspa4a: marker via orthology, IEA based on Hspa4 (Rno)
- dnm1l: implicated via orthology, IEA based on drp-1 (Cel)
- foxo6b: implicated via orthology, IEA based on daf-16 (Cel), foxo (Dme)
- tfam: implicated via orthology, IEA based on TFAM (Hsa), Tfam (Mmu); IEA based on TFAM (Hsa)
- si:busm1-sl7.7: implicated via orthology, IEA based on HTRA2 (Hsa), HtrA2 (Dme)
- en1a: implicated via orthology, IEA based on EN1 (Hsa), En1 (Mmu)
- snx15: implicated via orthology, IEA based on Rps6kc1 (Dme)
- vps13c: implicated via orthology, IEA based on VPS13 (Sce)
- afdna: marker via orthology, IEA based on AFDN (Hsa)
- spcs2: implicated via orthology, IEA based on spcs-2 (Cel)
- sh3gl2b: implicated via orthology, IEA based on SH3GL2 (Hsa)
- foxo3a: implicated via orthology, IEA based on daf-16 (Cel), foxo (Dme)
- gak: implicated via orthology, IEA based on aux (Dme)
- appa: implicated via orthology, IEA based on APP (Hsa)
- gipc2: implicated via orthology, IEA based on gipc-1 (Cel)
- nedd8l: marker via orthology, IEA based on NEDD8 (Hsa)
- pak6b: implicated via orthology, IEA based on mbt (Dme)
- gpib: implicated via orthology, IEA based on gpi-1 (Cel)
- nedd8: marker via orthology, IEA based on NEDD8 (Hsa)
- manf: implicated via orthology, IEA based on manf-1 (Cel)
- dlg1a: marker via orthology, IEA based on Dlg1 (Rno)
- hipk1a: implicated via orthology, IEA based on hpk-1 (Cel)
- slc11a2: implicated via orthology, IEA based on SLC11A2 (Hsa)
- foxo1a: implicated via orthology, IEA based on daf-16 (Cel), foxo (Dme)
- ppp2caa: marker via orthology, IEA based on PPP2CA (Hsa)
- pik3c3: implicated via orthology, IEA based on VPS34 (Sce)
- gstp1.2: implicated via orthology, IEA based on GSTP1 (Hsa)
- mt-nd2: implicated via orthology, IEA based on MT-ND2 (Hsa)
- igf1ra: marker via orthology, IEA based on IGF1R (Hsa) | implicated via orthology, IEA based on Igf1r (Rno), daf-2 (Cel)
- foxo3b: implicated via orthology, IEA based on daf-16 (Cel), foxo (Dme)
- ptn: implicated via orthology, IEA based on Ptn (Rno)
- cckb: implicated via orthology, IEA based on CCK (Hsa)
- gdnfa: marker via orthology, IEA based on GDNF (Hsa)
- hdac6: implicated via orthology, IEA based on hda-6 (Cel)
- si:ch73-173p19.2: implicated via orthology, IEA based on Vha100-1 (Dme)
- slc17a8: implicated via orthology, IEA based on VGlut1 (Dme)
- sdha: marker via orthology, IEA based on SDHA (Hsa)
- crp4: marker via orthology, IEA based on CRP (Hsa)
- akt2l: implicated via orthology, IEA based on Akt (Dme)
- rab32a: implicated via orthology, IEA based on RAB32 (Hsa); IEA based on Rab32 (Dme)
- gopc: implicated via orthology, IEA based on Gopc (Rno) | marker via orthology, IEA based on Gopc (Rno)
- drd3: marker via orthology, IEA based on DRD3 (Hsa)
- atp6v0a1b: implicated via orthology, IEA based on Vha100-1 (Dme)
- ccka: implicated via orthology, IEA based on CCK (Hsa)
- casp3b: implicated via orthology, IEA based on CASP3 (Hsa)
- si:dkey-78a14.5: implicated via orthology, IEA based on NAT2 (Hsa)
- vip: marker via orthology, IEA based on VIP (Hsa)
- esr2a (estrogen receptor 2a): implicated via orthology, IEA based on ESR2 (Hsa)
- htra1b: implicated via orthology, IEA based on HtrA2 (Dme)
- nsfb: implicated via orthology, IEA based on comt (Dme)
- sstr5: implicated via orthology, IEA based on npr-24 (Cel)
- grk5l: marker via orthology, IEA based on GRK5 (Hsa), Grk5 (Rno) | implicated via orthology, IEA based on GRK5 (Hsa)
- akt3b: implicated via orthology, IEA based on Akt (Dme)
- eif4g3a: implicated via orthology, IEA based on TIF4631 (Sce)
- pink1: implicated, TAS (sh397) PMID:31548178; TAS PMID:18701682; TAS (zf1035) PMID:28880915 | implicated via orthology, IEA based on PINK1 (Hsa), Pink1 (Dme), Pink1 (Rno), pink-1 (Cel)
- mhc2dab: implicated via orthology, IEA based on HLA-DRB1 (Hsa)
- pdxkb: implicated via orthology, IEA based on Pdxk (Dme)
- ngfra: marker via orthology, IEA based on NGFR (Hsa)
- chchd2: implicated via orthology, IEA based on Chchd2 (Dme)
- nos1: marker via orthology, IEA based on NOS1 (Hsa)
- mt-nd3: implicated via orthology, IEA based on MT-ND3 (Hsa), Mt-nd3 (Rno)
- sec22ba: implicated via orthology, IEA based on sec-22 (Cel)
- sstr1b: implicated via orthology, IEA based on npr-24 (Cel)
- crp6 (C-reactive protein 6): marker via orthology, IEA based on CRP (Hsa)
- glrx2: implicated via orthology, IEA based on glrx-10 (Cel)
- aak1b: implicated via orthology, IEA based on sel-5 (Cel)
- parp1: implicated via orthology, IEA based on PARP1 (Hsa)
- prkn: implicated, TAS PMID:19439422 | implicated via orthology, IEA based on PRKN (Hsa), Prkn (Rno), park (Dme), pdr-1 (Cel) | marker via orthology, IEA based on PRKN (Hsa)
- septin4a: marker via orthology, IEA based on SEPTIN4 (Hsa)
- foxo4: implicated via orthology, IEA based on daf-16 (Cel), foxo (Dme)
- htr1ab: implicated via orthology, IEA based on Htr1a (Rno)
- si:busm1-194e12.8: implicated via orthology, IEA based on HLA-DRA (Hsa)
- abl1 (ABL proto-oncogene 1, non-receptor tyrosine kinase): marker via orthology, IEA based on ABL1 (Hsa)
- ccn2a: marker via orthology, IEA based on Ccn2 (Rno)
- crp7: marker via orthology, IEA based on CRP (Hsa)
- ndufb8 (NADH:ubiquinone oxidoreductase subunit B8): marker via orthology, IEA based on NDUFB8 (Hsa)
- lrrk2: implicated, TAS (tud113) PMID:34516550 | marker via orthology, IEA based on LRRK2 (Hsa) | implicated via orthology, IEA based on LRRK2 (Hsa); IEA based on LRRK2 (Hsa), Lrrk (Dme)
- apoeb: marker via orthology, IEA based on APOE (Hsa)
- axin2: implicated via orthology, IEA based on Axin2 (Rno)
- apoea: marker via orthology, IEA based on APOE (Hsa)
- uchl1: implicated via orthology, IEA based on UCHL1 (Hsa); IEA based on Uch (Dme), ubh-1 (Cel)
- oprl1: implicated via orthology, IEA based on npr-24 (Cel)
- ap1g1: implicated via orthology, IEA based on APL4 (Sce)
- mir34b: marker via orthology, IEA based on MIR34B (Hsa)
- dctn1a: implicated, TAS PMID:40136228
- slc41a1: implicated via orthology, IEA based on CG33181 (Dme)
- ctsba: implicated via orthology, IEA based on CtsB (Dme)
- b2m: marker via orthology, IEA based on B2M (Hsa)
- arpc3: implicated via orthology, IEA based on Arpc3 (Rno)
- gdnfb: marker via orthology, IEA based on GDNF (Hsa)
- foxo1b: implicated via orthology, IEA based on daf-16 (Cel), foxo (Dme)
- si:dkey-10b15.8: implicated via orthology, IEA based on HTRA2 (Hsa), HtrA2 (Dme)
- ogg1: marker via orthology, IEA based on OGG1 (Hsa)
- gsk3ba: implicated via orthology, IEA based on Gsk3b (Rno)
- si:rp71-1f1.5: implicated via orthology, IEA based on NAT2 (Hsa)
- casp9: implicated via orthology, IEA based on CASP9 (Hsa)
- atp6v0a2a: implicated via orthology, IEA based on Vha100-1 (Dme)
- grm5a: marker via orthology, IEA based on Grm5 (Rno)
- gjc2: marker via orthology, IEA based on Gjc2 (Rno)
- hspa4b: marker via orthology, IEA based on Hspa4 (Rno)
- ndufv2: implicated via orthology, IEA based on NDUFV2 (Hsa)
- mhc2d8.45b1: implicated via orthology, IEA based on HLA-DRB1 (Hsa)
- grk6: implicated via orthology, IEA based on GRK6 (Hsa)
- agtr1a: marker via orthology, IEA based on AGTR1 (Hsa)
- nipsnap1: implicated, TAS PMID:30982665
- lpcat1: marker via orthology, IEA based on LPCAT1 (Hsa)
- appb: implicated via orthology, IEA based on APP (Hsa)
- mchr1b: implicated via orthology, IEA based on npr-24 (Cel)
- park7: implicated, TAS (ub2000) PMID:31218647; TAS (ub2000) PMID:41708731 | implicated via orthology, IEA based on PARK7 (Hsa); IEA based on DJ-1α (Dme), PARK7 (Hsa), Park7 (Rno), dj-1β (Dme), djr-1.1
- apaf1: marker via orthology, IEA based on APAF1 (Hsa)
- rhot1a: implicated via orthology, IEA based on GEM1 (Sce), Miro (Dme)
- mhc2dbb: implicated via orthology, IEA based on HLA-DRB1 (Hsa)
- prkaa1: implicated via orthology, IEA based on AMPKα (Dme)
- hmox1b (heme oxygenase 1b): implicated via orthology, IEA based on HMOX1 (Hsa)
- yif1b: implicated via orthology, IEA based on yif-1 (Cel)
- htra3a: implicated via orthology, IEA based on HtrA2 (Dme)
- atg9a (ATG9 autophagy related 9 homolog A (S. cerevisiae)): implicated via orthology, IEA based on Atg9 (Dme)
- eif2ak2: implicated via orthology, IEA based on EIF2AK2 (Hsa)
- gdf5 (growth differentiation factor 5): implicated via orthology, IEA based on GDF5 (Hsa)
- tmem230a: implicated via orthology, IEA based on TMEM230 (Hsa)
- gipc1: implicated via orthology, IEA based on gipc-1 (Cel)
- mir34c: marker via orthology, IEA based on MIR34C (Hsa)
- tor1l1: implicated via orthology, IEA based on tor-2 (Cel)

Further genes annotated to more specific terms (26):
- psen2 (presenilin 2)
- fcho1 (FCH and mu domain containing endocytic adaptor 1)
- rab39ba (RAB39B, member RAS oncogene family a)
- mfn1b (mitofusin 1b)
- psen1 (presenilin 1)
- rab39bb (RAB39B, member RAS oncogene family b)
- mfn2 (mitofusin 2)
- mtfp1 (mitochondrial fission process 1)
- eif4g1a (eukaryotic translation initiation factor 4 gamma, 1a)
- mfn1a (mitofusin 1a)
- faah2b (fatty acid amide hydrolase 2b)
- faah2a (fatty acid amide hydrolase 2a)
- fcho2 (FCH and mu domain containing endocytic adaptor 2)
- atxn2 (ataxin 2)
- sgip1b (SH3GL interacting endocytic adaptor 1b)
- uqcrc1 (ubiquinol-cytochrome c reductase core protein 1)
- sgip1a (SH3GL interacting endocytic adaptor 1a)
- eif4g1b (eukaryotic translation initiation factor 4 gamma, 1b)
- slc6a2 (solute carrier family 6 member 2)
- atxn3 (ataxin 3)
- tbp (TATA box binding protein)
- psap (prosaposin)
- ptpa (protein phosphatase 2 phosphatase activator)
- trpm7 (transient receptor potential cation channel, subfamily M, member 7)
- slc6a3 (solute carrier family 6 member 3)
- pmpcb (peptidase, mitochondrial processing subunit beta)
